GO term: heparan sulfate binding
Species: Canis lupus familiaris
Database: Gene Ontology annotations
Description: Binding to heparan sulfate.
Identifier: GO:1904399
Parent terms: is a glycosaminoglycan binding; is a carboxylic acid binding; is a sulfur compound binding
Aspect: molecular function
Evidence codes: IEA electronic annotation

Genes annotated directly (2):
- FURIN (furin, paired basic amino acid cleaving enzyme): enables, IEA
- TNFRSF11B (TNF receptor superfamily member 11b): enables, IEA
